# GO0071681 cellular response to indole 3 methanol

Organism: Mus musculus
Source: miEAA, miRWalk GO mature

microRNAs (4):
mmu-miR-124-3p mmu-miR-200a-3p mmu-miR-324-3p mmu-miR-9-5p
